Gene set: bmal1
Species: Homo sapiens
Database: Harmonizome dataset GeneRIF Biological Term Annotations
Set type: biological term
Association: gene-biological term associations from literature-supported statements describing functions of genes
Measurement: association by literature curation

Genes (14):
- BHLHE40 (basic helix-loop-helix family member e40)
- BMAL1 (basic helix-loop-helix ARNT like 1)
- CLOCK (clock circadian regulator)
- CRY1 (cryptochrome circadian regulator 1)
- CRY2 (cryptochrome circadian regulator 2)
- CSNK1E (casein kinase 1 epsilon)
- DBP (D-box binding PAR bZIP transcription factor)
- ID2 (inhibitor of DNA binding 2)
- NR1D1 (nuclear receptor subfamily 1 group D member 1)
- PER1 (period circadian regulator 1)
- PER2 (period circadian regulator 2)
- PER3 (period circadian regulator 3)
- POMC (proopiomelanocortin)
- PPARD (peroxisome proliferator activated receptor delta)
